inclusion body myopathy and brain white matter abnormalities
Xenopus laevis, Alliance of Genome Resources disease annotations

An inclusion body myopathy with Paget disease of bone and frontotemporal dementia that is characterized by proximal limb girdle muscle weakness affecting the lower and upper limbs and resulting in gait difficulties and scapular winging and that has material basis in heterozygous mutation in the ANXA11 gene on chromosome 10q22.

Identifier: DOID:0081121
Synonyms: IBMWMA; MSP6; multisystem proteinopathy 6
Parent terms: is a autosomal dominant disease; is a inclusion body myopathy with Paget disease of bone and frontotemporal dementia; is a Leukoencephalopathies
Evidence codes: IEA electronic annotation

Associated genes (2):
- anxa11.S (annexin A11 S homeolog): implicated via orthology, IEA based on ANXA11 (Hsa)
- anxa11.L (annexin A11 L homeolog): implicated via orthology, IEA based on ANXA11 (Hsa)
